Pathway: BIOCARTA_P53HYPOXIA_PATHWAY
Species: Rattus norvegicus
Database: MSigDB C2, Enrichment Map gene sets
Note: members projected from human orthologs

Genes (18):
Abcb1a Akt1 Atm Bax Cdkn1a Dnajb1 Fhl2 Gadd45a Hic1 Hif1a Hsp90aa1 Igfbp3 Mapk8 Mdm2 Nfkbib Nqo1 Taf1 Tp53
